complement component 3 deficiency
Rattus norvegicus, Alliance of Genome Resources disease annotations

A complement deficiency that is characterized by deficiency of complement component 3 that increases susceptibility to infection and autoimmune diseases and has material basis in autosomal recessive inheritance of mutation in the C3 gene on chromosome 19p13.3, has symptom recurrent bacterial infections.

Identifier: DOID:8354
Synonyms: C3D; C3 deficiency; C3 deficiency, autosomal recessive; complement component 3 deficiency, autosomal recessive
Parent terms: is a complement deficiency
Evidence codes: IEA electronic annotation

Associated genes (1):
- C3 (complement C3): implicated via orthology, IEA based on C3 (Hsa); IEA based on C3 (Mmu)
